# SRC (SRC proto-oncogene, non-receptor tyrosine kinase)

Organism: Homo sapiens
Source: KEA3, GTEx.coexp library
Content: genes co-expressed with the kinase across GTEx samples

Co-expressed genes (300):
AAMP, ABCC3, ABHD4, ACIN1, ADNP, ADTRP, AGR2, AKR1B10, AKR7A3, ALDH18A1, ALDH1A1, ANXA10, AP1M2, AP3D1, AP4M1, ARF1, ARFGEF1, ARFIP2, ARHGEF16, ARHGEF18, ARRDC1, ARSD, ATG4B, ATP13A1, ATP8B1,
ATXN2L, B3GNT3, B3GNT6, B3GNT7, B4GALNT3, BAHD1, BAIAP2L1, BAZ2A, BCL2L14, BCL2L15, BICDL2, BRD2, C1orf210, C20orf96, C9orf152, CA9, CACFD1, CANT1, CAPN13, CAPN15, CAPN5, CAPN8, CAPN9, CASP6, CBLIF,
CCDC14, CD2AP, CDAN1, CDC42EP1, CDK5RAP3, CHD3, CIB1, CLDN7, CMTR1, CNOT1, CNTROB, COASY, COLCA1, COPS7B, CORO1B, CORO2A, CPSF1, CSNK1D, CTNND1, CTSE, CTTN, CXCL17, CXXC1, CYP2R1, CYP2S1,
DCAF12L1, DDOST, DDX42, DEFB123, DENND2B, DIDO1, DQX1, EDC4, ELF3, ELMO3, EPHA10, EPN3, EPS8L3, ERGIC3, ERLN, ERN2, ERP29, ETNK1, EWSR1, FAM3B, FATE1, FER1L4, FER1L6, FOXP4, FSIP2,
GAK, GALE, GALNT12, GALNT3, GALNT7, GATA5, GMDS, GOLGB1, GOLPH3L, GPBP1L1, GPRC5D-AS1, HCFC1, HDAC1, HDHD3, HGS, HMGN1, HMGN5, HNF1A-AS1, HNRNPH1, IHH, ILF3, INO80E, INTS11, INTS3, ISYNA1,
KDELR1, KDM1A, KHDC4, KHNYN, KHSRP, KIAA1210, KRT8, KRTCAP3, LINC00605, LINC00865, LINC01082, LIPH, LLGL2, LRRC14, LRRC41, LSR, MANBAL, MAP3K21, MARVELD3, MBD1, MECOM, MEIS1, MICALL1, MIR202HG, MIR429,
MOGS, MOV10, MSH5, MST1R, MTMR11, MUC1, MUC6, MVP, NADSYN1, NFATC2IP, NHSL3, NONO, NSUN5P1, NUMA1, OSBPL7, PABIR2, PABPC1, PABPN1, PAK4, PAPOLA, PAQR5, PAQR7, PCNX3, PDXDC1, PFKL,
PGAP6, PHETA1, PHF13, PHF8, PIGO, PLA2G10, PLAGL2, PLCB3, PLEKHJ1, PLXNB2, PNN, POLDIP3, POLR1D, POLR2A, POLR2H, POU2AF3, PRKAB1, PRKCSH, PROSER3, PRR15L, PRSS8, PSCA, PSKH1, PTPRH, QSOX1,
RASEF, RASSF6, RAVER1, RBBP4, RBM47, RBM6, REP15, RER1, RETREG3, RFLNA, RFX6, RNASE1, RPL7A, SACK1E, SCAMP2, SEC16A, SEC24C, SEPTIN14, SEPTIN9, SERPINA5, SETD4, SF3B4, SGSM3, SHROOM3, SIDT2,
SLC25A35, SLC25A5, SLC25A6, SLC26A6, SLC37A1, SLC44A3, SLC44A4, SLC4A2, SLC50A1, SLC52A3, SLC9A1, SLC9A2, SLC9A4, SMIM22, SNRNP200, SPAG4, SPINT2, SPPL2B, SRCAP, SRRT, SRSF6, SRSF9, ST14, ST6GALNAC1, STARD10,
STK35, STK36, STRN4, STX19, STYK1, SUDS3, SUPT5H, SYNPR-AS1, TCF3, TFF2, THUMPD1, TIMM10B, TJP3, TM9SF3, TMC4, TMC5, TMCO4, TMEM106C, TMEM161B, TMEM238L, TMEM248, TMEM51, TMEM54, TMEM87B, TMEM92,
TMPRSS2, TOM1L1, TRAF4, TRAF5, TRIM28, TRIM50, TSPAN8, TTC39A, TXLNA, U2AF2, UBR4, UPF1, VILL, VSIG1, VSIG2, WDR90, XKR6, XYLT2, ZMYM3, ZNF207, ZNF384, ZNF513, ZNF525, ZNF69, ZNF888
